Phenotype: adhesion: decreased
Species: Candida albicans SC5314
Database: Candida Genome Database phenotype annotations
Description: Adherence to a substrate in the environment or in a host.
Child terms with annotated genes: adhesion: decreased (carvacrol) (1)

Genes whose perturbation gives this phenotype (138):
- CAALFM_C106150WA (uncharacterized protein): null, homozygous diploid, classical genetics PMID:29726301
- SSU81 (osmosensor): null, homozygous diploid, classical genetics PMID:39397919
- GWT1 (glucosaminyl-phosphotidylinositol O-acyltransferase): reduction of function, homozygous diploid, classical genetics, inhibition by E1210 anti fungal drug PMID:22143530
- CZF1 (Zn(II)2Cys6 transcription factor CZRF1): null, homozygous diploid, classical genetics, insertion mutant, independent SN152 deletion mutant strain also tested PMID:22359502
- BCR1 (transcription factor BCR1): null, homozygous diploid, classical genetics, insertion mutant, independent BWP17 and SN152 deletion mutants also tested PMID:22359502; null, homozygous diploid, classical genetics, mutant shows reduced adhesion to planarian epithelial cells PMID:33519792
- CAALFM_C301260CA (uncharacterized protein): null, homozygous diploid, classical genetics PMID:29726301
- ALS3 (adhesin ALS3): overexpression, homozygous diploid, classical genetics, reduced adherence to glass PMID:37440498; null, heterozygous diploid, classical genetics, adhesion to pharyngeal epithelial cells or human umbilical v, effect is allele-specific: mutant with only the large ALS3 allele shows wild-type adhesion and mutan PMID:15758214; repressible, heterozygous diploid, classical genetics, adhesion to vascular endothelial cells and buccal epithelial, antibody binding blocks adhesion PMID:19427882; 9 more
- TRY6 (Try6p): null, homozygous diploid, classical genetics, insertion mutant, independent SN152 deletion mutant strain also tested PMID:22359502
- RHR2 (glycerol-1-phosphatase): null, homozygous diploid, classical genetics, decreased adherence to an abiotic silicone substrate PMID:23572557
- PHR1 (Phr1p): null, homozygous diploid, classical genetics, mutant defective in adhesion to abiotic surfaces PMID:20430812; null, homozygous diploid, classical genetics, mutant defective in adhesion to monolayers of epithelial cells PMID:20430812
- ALS2 (Als2p): repressible, heterozygous diploid, classical genetics, adhesion to vascular endothelial cells or reconstituted huma PMID:15870470
- TUP1 (chromatin-silencing transcriptional regulator): null, homozygous diploid, classical genetics, adhesion to oral epithelial cells PMID:15209998
- PGA1 (Pga1p): null, homozygous diploid, classical genetics, human epithelial cell line Ht-29, adhesion to human epithelial cells decreased by 50% compared to wild-type PMID:20406396; null, heterozygous diploid, classical genetics, human epithelial cell line Ht-29, level of adhesion is intermediate between wild-type and the homozygous null mutant PMID:20406396
- CAALFM_C202220CA (uncharacterized protein): null, homozygous diploid, classical genetics PMID:29726301
- MET3 (sulfate adenylyltransferase): null, homozygous diploid, classical genetics, Fluxion Bioflux 200, equipped with a microscope, was used for adherence analysis allowing a constant PMID:23572557
- ROB1 (Zn(II)2Cys6 transcription factor ROB1): null, homozygous diploid, classical genetics, after 24 hrs relative to the isolate without the null mutation PMID:37737633
- SNF6: repressible, heterozygous diploid, systematic mutation set, bovine serum primed plates PMID:27870871
- SPC98 (Spc98p): repressible, heterozygous diploid, systematic mutation set, bovine serum primed plates PMID:27870871
- DEF1 (Def1p): null, homozygous diploid, classical genetics, decreased adhesion properties to plastic surfaces PMID:21512583
- ZCF31 (Zcf31p): null, homozygous diploid, classical genetics, insertion mutant, independent SN152 deletion mutant strain also tested PMID:22359502
- NOT5 (CCR4-NOT core subunit): null, homozygous diploid, classical genetics, adhesion to human buccal epithelial cells PMID:14500538; null, homozygous diploid, classical genetics, adhesion to human buccal epithelial cells PMID:12787355
- SAC1 (phosphatidylinositol-3-phosphatase): null, homozygous diploid, classical genetics, few cells adhere to polystyrene plates PMID:25575432
- SFU1 (Sfu1p): null, homozygous diploid, classical genetics, at 5% CO2 but not at 0.03% CO2, attachment assay on a silicone surface PMID:34385462
- ZCF39 (Zcf39p): null, homozygous diploid, classical genetics, insertion mutant, independent BWP17 and SN152 deletion mutants also tested PMID:22359502
- UTR2 (Utr2p): null, heterozygous diploid, classical genetics, adhesion to human FaDu oropharyngeal epithelial cells PMID:15042589; null, homozygous diploid, classical genetics, adhesion to human FaDu oropharyngeal epithelial cells PMID:15042589
- SET1 (histone methyltransferase): null, homozygous diploid, classical genetics, adhesion to epithelial cells PMID:16629671
- OCH1 (Och1p): null, homozygous diploid, classical genetics PMID:21930756
- CPH1 (homeodomain family transcription factor): null, homozygous diploid, classical genetics, reduced adherence to glass PMID:37440498
- MNN9 (mannosyltransferase complex subunit): repressible, heterozygous diploid, systematic mutation set, bovine serum primed plates PMID:27870871
- ENG1 (endo-1,3(4)-beta-glucanase): null, homozygous diploid, classical genetics, to both vaginal and colon epithelial cells ex vivo PMID:38938582
- CSH1 (Csh1p): null, homozygous diploid, classical genetics, adhesion to fibronectin at 23 deg C PMID:11371521
- ADH1 (Adh1p): null, homozygous diploid, classical genetics, strain CBS562 PMID:40840579
- KRE5 (Kre5p): null, homozygous diploid, classical genetics, adhesion to human epithelial (HeLa) cells PMID:15590817
- BST1: null, homozygous diploid, classical genetics, adherence to KB and Caco-2 monolayers PMID:27708385
- IRS4 (Irs4p): null, homozygous diploid, classical genetics, adhesion to FaDu, HeLa cervical, and HT-29 colonic cell line PMID:16151204
- DAL81 (Dal81p): null, homozygous diploid, classical genetics, insertion mutant, independent SN152 deletion mutant strain also tested PMID:22359502
- TEC1 (transcription factor TEC1): null, homozygous diploid, classical genetics, white cells in the presence of alpha pheromone PMID:20454615
- TRY4 (Try4p): null, homozygous diploid, classical genetics, insertion mutant, independent SN152 deletion mutant strain also tested PMID:22359502
- PMT1 (dolichyl-phosphate-mannose-protein mannosyltransferase): null, homozygous diploid, classical genetics, adhesion to human colon carcinoma epithelial cells PMID:9694829; repressible, heterozygous diploid, systematic mutation set, bovine serum primed plates PMID:27870871
- ZCF28 (Zcf28p): null, homozygous diploid, classical genetics, insertion mutant, independent BWP17 and SN152 deletion mutants also tested PMID:22359502
- UGA33 (Uga33p): null, homozygous diploid, classical genetics, insertion mutant, independent SN152 deletion mutant strain also tested PMID:22359502
- FCR3 (Fcr3p): null, homozygous diploid, classical genetics, insertion mutant, independent SN152 deletion mutant strain also tested PMID:22359502
- VPS34 (phosphatidylinositol 3-kinase): reduction of function, homozygous diploid, classical genetics, adhesion to endothelial cells PMID:15632428; null, homozygous diploid, classical genetics, adhesion to mouse fibroblasts PMID:11065354
- QCR8 (ubiquinol--cytochrome-c reductase subunit 8): null, homozygous diploid, classical genetics, in vitro adhesion assay PMID:41358723
- PIR1 (beta-1,3-glucan linked protein): reduction of function, homozygous diploid, classical genetics, to beta-1,3-glucan coated surface PMID:40795215; null, homozygous diploid, classical genetics, to beta-1,3-glucan coated surface PMID:40795215
- GPD2 (Gpd2p): null, homozygous diploid, classical genetics, Fluxion Bioflux 200, equipped with a microscope, was used for adherence analysis allowing a constant PMID:23572557
- SIR2 (Sir2p): null, homozygous diploid, classical genetics PMID:38682948
- SPF1 (ion-transporting P-type ATPase): null, homozygous diploid, classical genetics PMID:23731904
- WOR3 (Wor3p): null, homozygous diploid, classical genetics PMID:36696432
- ACE2 (DNA-binding transcription factor): null, homozygous diploid, classical genetics, insertion mutant, independent BWP17 and SN152 deletion mutants also tested PMID:22359502
- ATP1 (F1F0 ATP synthase subunit alpha): null, homozygous diploid, classical genetics PMID:28280492
- MIH1 (putative tyrosine protein phosphatase): repressible, heterozygous diploid, systematic mutation set, bovine serum primed plates PMID:27870871
- MNN45: null, homozygous diploid, classical genetics PMID:29726301
- ALS1 (adhesin factor ALS1): null, homozygous diploid, classical genetics, adhesion to human FaDu oropharyngeal epithelial cells PMID:15042589; null, homozygous diploid, classical genetics, adhesion to human umbilical vein endothelial cells PMID:15256583; null, homozygous diploid, classical genetics, adhesion to mouse tongue ex vivo PMID:12183577; 2 more
- FGR27 (Fgr27p): null, homozygous diploid, classical genetics, insertion mutant, independent SN152 deletion mutant strain also tested PMID:22359502
- SPT7 (SAGA histone acetyltransferase complex subunit): repressible, heterozygous diploid, systematic mutation set, bovine serum primed plates PMID:27870871
- CAALFM_C300830CA (DNA ligase (ATP)): repressible, heterozygous diploid, systematic mutation set, bovine serum primed plates PMID:27870871
- WAR1 (War1p): null, homozygous diploid, classical genetics, insertion mutant, independent SN152 deletion mutant strain also tested PMID:22359502
- XOG1 (glucan 1,3-beta-glucosidase): null, homozygous diploid, classical genetics, to both vaginal and colon epithelial cells ex vivo PMID:38938582
- GPM1 (phosphoglycerate mutase): null, homozygous diploid, classical genetics, low efficiency adhesion to human endothelial cells PMID:24625558
- HMA1: null, homozygous diploid, classical genetics, to human oral epithelial TR146 cells in vitro PMID:38587411
- IFF4 (Iff4p): null, homozygous diploid, classical genetics, adhesion of germ tubes to plastic PMID:17481864; null, homozygous diploid, classical genetics, adhesion to silicone catheter PMID:19347602
- TAF14 (TATA-binding protein-associated factor): null, homozygous diploid, classical genetics, no independent insertion mutants; possible pleiotropic effects in this mutant PMID:22359502
- CAALFM_C405340WA (anaphase promoting complex subunit): repressible, heterozygous diploid, systematic mutation set, bovine serum primed plates PMID:27870871
- HOG1 (mitogen-activated protein kinase): null, homozygous diploid, classical genetics PMID:31881718
- ADA2 (chromatin-binding transcription regulator): null, homozygous diploid, classical genetics, insertion mutant, independent BWP17 deletion mutant and complemented strains also tested PMID:22359502
- AAH1 (adenine deaminase): null, homozygous diploid, classical genetics, Fluxion Bioflux 200, equipped with a microscope, was used for adherence analysis allowing a constant PMID:23572557
- SIT1 (siderophore transporter): null, homozygous diploid, classical genetics, Fluxion Bioflux 200, equipped with a microscope, was used for adherence analysis allowing a constant PMID:23572557
- OCT1: null, homozygous diploid, classical genetics, in vitro PMID:38921377
- CSP37 (Csp37p): null, homozygous diploid, classical genetics, adhesion to polystyrene PMID:9244249
- TRY2 (Try2p): repressible, heterozygous diploid, systematic mutation set, bovine serum primed plates PMID:27870871; null, homozygous diploid, classical genetics, independent insertion mutant isolates tested PMID:22359502
- TRY5 (Try5p): null, homozygous diploid, classical genetics, insertion mutant, independent SN152 deletion mutant strain also tested PMID:22359502
- MET4 (Met4p): null, homozygous diploid, classical genetics, independent insertion mutant isolates PMID:22359502
- HWP2 (Hwp2p): null, homozygous diploid, classical genetics, similar results obtained with both the human epithelial cell line HT-29 and the human endothelial ce PMID:20869222; null, heterozygous diploid, classical genetics, similar results obtained with both the human epithelial cell line HT-29 and the human endothelial ce PMID:20869222
- MP65 (putative family 17 glucosidase): null, homozygous diploid, classical genetics, reduction in adhesion to buccal epithelial cells and Caco-2 cell monolayers PMID:21575184; null, homozygous diploid, classical genetics, adhesion to plastic PMID:17217426
- CAS5 (Cas5p): null, homozygous diploid, classical genetics PMID:40142575; null, homozygous diploid, classical genetics, insertion mutant, independent SN152 deletion mutant strain also tested PMID:22359502
- TPS1 (alpha,alpha-trehalose-phosphate synthase (UDP-forming) TPS1): null, homozygous diploid, classical genetics, J774 macrophages PMID:17359322
- PEP7 (Pep7p): null, homozygous diploid, classical genetics, adhesion to human vaginal epithelial cells PMID:17005990
- ARG81 (Arg81p): null, homozygous diploid, classical genetics, insertion mutant, independent BWP17 and SN152 deletion mutants also tested PMID:22359502
- HAP2 (Hap2p): null, homozygous diploid, classical genetics, at 5% CO2 but not at 0.03% CO2, attachment assay on a silicone surface PMID:34385462; null, homozygous diploid, classical genetics PMID:40819981
- CRZ2 (Crz2p): null, homozygous diploid, classical genetics, insertion mutant, independent BWP17 and SN152 deletion mutants also tested PMID:22359502
- PMR1 (Ca(2+)/Mn(2+)-transporting P-type ATPase): null, homozygous diploid, classical genetics PMID:21930756
- ZCF8 (Zcf8p): null, homozygous diploid, classical genetics, insertion mutant, independent BWP17 and SN152 deletion mutants also tested PMID:22359502
- CAALFM_C500330CA (uncharacterized protein): repressible, heterozygous diploid, systematic mutation set, bovine serum primed plates PMID:27870871
- SEF1 (Sef1p): null, homozygous diploid, classical genetics, at 5% CO2 but not at 0.03% CO2, attachment assay on a silicone surface PMID:34385462
- HSL1 (protein kinase): repressible, heterozygous diploid, systematic mutation set, bovine serum primed plates PMID:27870871
- MRR2 (Mrr2p): null, homozygous diploid, classical genetics, insertion mutant, independent BWP17 and SN152 deletion mutants also tested PMID:22359502
- BIG1 (Big1p): null, homozygous diploid, classical genetics, adhesion to human epithelial (HeLa) cells PMID:16552067
- URA3 (orotidine-5'-phosphate decarboxylase): misexpression, heterozygous diploid, classical genetics, adhesion to human buccal epithelial cells, strain carries URA3 expressed from an ectopic location PMID:14500538
- NOT3 (CCR4-NOT core subunit): null, homozygous diploid, classical genetics, independent insertion mutant isolates tested PMID:22359502
- ARC18 (Arc18p): repressible, heterozygous diploid, systematic mutation set, bovine serum primed plates PMID:27870871
- EFG1 (KilA-N domain-containing central transcriptional regulator EFG1): null, homozygous diploid, classical genetics, reduced adherence to glass PMID:37440498; null, homozygous diploid, classical genetics, adhesion to extracellular matrices PMID:16487333; null, homozygous diploid, classical genetics, adhesion to FaDu or OKF6/TERT-2 epithelial cells PMID:15760450; 1 more
- IPT1 (inositolphosphotransferase): null, homozygous diploid, classical genetics, reduced adherence to human gingival epithelial cells PMID:21091155
- MNT2 (alpha-1,2-mannosyltransferase KRE2): null, homozygous diploid, classical genetics, adhesion to Matrigel or to human buccal epithelial cells PMID:15519997
- YEA4 (Yea4p): repressible, heterozygous diploid, systematic mutation set, bovine serum primed plates PMID:27870871
- ASC1 (40S ribosomal protein RACK1): null, homozygous diploid, classical genetics PMID:21221944
- CAALFM_C402260CA (putative methyltransferase): null, homozygous diploid, classical genetics, Fluxion Bioflux 200, equipped with a microscope, was used for adherence analysis allowing a constant PMID:23572557
- FMP28: null, homozygous diploid, classical genetics PMID:40586563
- SAP1 (aspartyl protease SAP1): null, homozygous diploid, classical genetics, adhesion to human buccal epithelial cells PMID:9485603
- ALS9 (flocculin): null, homozygous diploid, classical genetics, adhesion to human vascular endothelial cell monolayers PMID:17600078
- CAALFM_C302870CA (uncharacterized protein): null, homozygous diploid, classical genetics, Fluxion Bioflux 200, equipped with a microscope, was used for adherence analysis allowing a constant PMID:23572557
- ZFU2 (Zfu2p): null, homozygous diploid, classical genetics, insertion mutant, independent BWP17 and SN152 deletion mutants also tested PMID:22359502
- INT1 (Int1p): null, homozygous diploid, classical genetics, adhesion to human epithelial (HeLa) cells, specific reduced by 39% relative to wild type PMID:9478896
- GUP1 (O-acyltransferase): null, homozygous diploid, classical genetics, reduced adhesion to polystyrene PMID:20843317
- SNF5 (Snf5p): null, homozygous diploid, classical genetics, insertion mutant, independent BWP17 deletion mutant and complemented strains also tested PMID:22359502
- PDE2 (3',5'-cyclic-nucleotide phosphodiesterase): null, homozygous diploid, classical genetics, adhesion to human buccal epithelial cells PMID:17614954
- AHR1 (Zn(II)2Cys6 transcription factor AHR1): null, homozygous diploid, classical genetics PMID:21299649
- GPD1 (glycerol-3-phosphate dehydrogenase (NAD(+))): null, homozygous diploid, classical genetics, Fluxion Bioflux 200, equipped with a microscope, was used for adherence analysis allowing a constant PMID:23572557
- CFL1 (Cfl1p): null, homozygous diploid, classical genetics PMID:25130162
- STE2 (alpha-factor pheromone receptor): null, homozygous diploid, classical genetics, adhesion to plastic PMID:19170873
- HAP5 (Hap5p): null, homozygous diploid, classical genetics PMID:40819981
- ZNC1 (Znc1p): null, homozygous diploid, classical genetics, insertion mutant, independent BWP17 and SN152 deletion mutants also tested PMID:22359502
- FET3 (ferroxidase): null, homozygous diploid, classical genetics, adhesion to mouse L929 fibroblasts PMID:10517594
- SUN41 (putative glucosidase): null, homozygous diploid, classical genetics, adhesion to Caco-2 cell monolayer PMID:17905924
- ALS4 (Als4p): null, homozygous diploid, classical genetics, adhesion to vascular endothelial cells, slight decrease PMID:15870470
- SAP10 (aspartyl protease SAP10): null, homozygous diploid, classical genetics, adhesion to human buccal epithelial cells PMID:16269404
- SSN3 (cyclin-dependent serine/threonine protein kinase): null, homozygous diploid, classical genetics, at 5% CO2 but not at 0.03% CO2, attachment assay on a silicone surface PMID:34385462
- PRA1 (Pra1p): null, homozygous diploid, classical genetics, peritoneal PMNs and and HEK293/alphaMbeta2 cells PMID:21245270; null, homozygous diploid, classical genetics, adhesion to THP-1 monocytoid cells PMID:17277107
- EAP1 (adhesin EAP1): null, homozygous diploid, classical genetics, adhesion to polystyrene and to HEK293 kidney epithelial cell PMID:17416898
- CAALFM_C602420WA (phosphatidylglycerol phospholipase): null, homozygous diploid, classical genetics, Fluxion Bioflux 200, equipped with a microscope, was used for adherence analysis allowing a constant PMID:23572557
- SAP2 (Sap2p): overexpression, homozygous diploid, classical genetics, assessed upon infection of vaginal epithelial cells ex vivo PMID:40570640; null, homozygous diploid, classical genetics, adhesion to human buccal epithelial cells PMID:9485603
- HIS4 (trifunctional histidinol dehydrogenase/phosphoribosyl-AMP cyclohydrolase/phosphoribosyl-ATP diphosphatase): unspecified, unknown ploidy, classical genetics, adhesion to human buccal epithelial cells or human keratinoc PMID:9673013
- MNT1 (alpha-1,2-mannosyltransferase KTR1): null, homozygous diploid, classical genetics, adhesion to Matrigel or to human buccal epithelial cells PMID:15519997; null, homozygous diploid, classical genetics, adhesion to human buccal epithelial cells PMID:9636208
- ECM33 (Ecm33p): null, heterozygous diploid, classical genetics, adhesion to endothelial cells or FaDu oral epithelial cell l, phenotype is intermediate between that of wild type and the homozygous null mutant PMID:16400176; null, homozygous diploid, classical genetics, adhesion to endothelial cells or FaDu oral epithelial cell l PMID:16400176
- SOK1 (Sok1p): null, homozygous diploid, classical genetics, to gut mucin in the presence of monosaturated fatty acids PMID:41294332
- PMT6 (dolichyl-phosphate-mannose-protein mannosyltransferase): null, homozygous diploid, classical genetics, porcine aortic endothelial cells PMID:10809683
- STP2 (Stp2p): null, homozygous diploid, classical genetics, decreased adherence to abiotic surfaces PMID:32425915
- LAT1 (dihydrolipoyllysine-residue acetyltransferase): null, homozygous diploid, classical genetics, reduced binding to vaginal epithelial cells ex vivo PMID:41837434
- HOM6 (homoserine dehydrogenase): null, homozygous diploid, classical genetics, poor adhesion to polystyrene PMID:27089825
- YBN5 (Obg-like ATPase): repressible, heterozygous diploid, systematic mutation set, bovine serum primed plates PMID:27870871
- FAD3 (Fad3p): null, homozygous diploid, classical genetics, Fluxion Bioflux 200, equipped with a microscope, was used for adherence analysis allowing a constant PMID:23572557
- HWP1 (adhesin factor HWP1): null, homozygous diploid, classical genetics, adhesion to human buccal epithelial cells PMID:10066176; null, homozygous diploid, classical genetics, adhesion to human buccal epithelial cells PMID:15262971
- HAP3 (Hap3p): null, homozygous diploid, classical genetics, at 5% CO2 but not at 0.03% CO2, attachment assay on a silicone surface PMID:34385462
- SAP3 (aspartyl protease SAP3): null, homozygous diploid, classical genetics, adhesion to human buccal epithelial cells PMID:9485603
- CDC10 (septin): null, heterozygous diploid, classical genetics, adhesion to human epithelial (HeLa) cells, phenotype is intermediate between that of wild type and the homozygous null mutant PMID:16858141; null, homozygous diploid, classical genetics, adhesion to human epithelial (HeLa) cells PMID:16858141
- CAALFM_C407140WA (uncharacterized protein): null, homozygous diploid, classical genetics, Fluxion Bioflux 200, equipped with a microscope, was used for adherence analysis allowing a constant PMID:23572557
- RVS167 (amphiphysin): repressible, heterozygous diploid, systematic mutation set, bovine serum primed plates PMID:27870871
- TRY3 (Try3p): null, homozygous diploid, classical genetics PMID:22359502

Further genes annotated to more specific terms (1):
- ARO1 (Aro1p)
